Organism: Homo sapiens
Source: DISEASES (Jensen lab), knowledge channel; confidence from 1 to 5

Genes annotated directly (1):
- SEPTIN9 (septin 9): confidence 5, MedlinePlus

Term: ICD10:G540
